Organism: Candida albicans SC5314
Source: Gene Ontology annotations
Aspect: biological process
Evidence codes: IBA biological aspect of ancestor; IEA electronic annotation

Genes annotated directly (3):
- HSP104 (chaperone ATPase): acts upstream of or within, IEA
- CAALFM_C405250WA (uncharacterized protein): involved in, IBA
- HLJ1 (type I HSP40 co-chaperone): involved in, IBA

Further genes annotated to more specific terms (4):
CAALFM_C109840CA, CAALFM_C600170CA, CAALFM_CR09750CA, YUH2

GO term: cellular response to misfolded protein
Any process that results in a change in state or activity of a cell (in terms of movement, secretion, enzyme production, gene expression, etc.) as a result of a misfolded protein stimulus.
Identifier: GO:0071218
Parent terms: is a cellular response to topologically incorrect protein; is a response to misfolded protein
Child terms with annotated genes: cytoplasm protein quality control by the ubiquitin-proteasome system (3); nuclear protein quality control by the ubiquitin-proteasome system (1)
